microRNA set: Proteoglycans in cancer
Species: Mus musculus
Database: miEAA, KEGG mature

microRNAs (319):
mmu-miR-124-3p, mmu-miR-294-3p, mmu-miR-1927, mmu-miR-29b-1-5p, mmu-miR-22-3p, mmu-miR-466n-3p, mmu-miR-3106-5p, mmu-miR-150-5p, mmu-miR-152-3p, mmu-miR-666-3p, mmu-miR-467g, mmu-miR-29a-3p, mmu-miR-410-3p, mmu-miR-3968, mmu-miR-761, mmu-miR-194-5p, mmu-miR-27b-3p, mmu-miR-3072-3p, mmu-miR-495-3p, mmu-miR-141-5p, mmu-miR-3065-5p, mmu-miR-200c-5p, mmu-miR-146a-5p, mmu-miR-296-3p, mmu-miR-466o-3p,
mmu-miR-742-3p, mmu-miR-19b-3p, mmu-miR-466m-5p, mmu-miR-3966, mmu-miR-16-5p, mmu-miR-142a-5p, mmu-miR-466e-5p, mmu-miR-3475-3p, mmu-miR-329-3p, mmu-miR-451a, mmu-miR-145a-5p, mmu-miR-2136, mmu-miR-466p-5p, mmu-miR-1968-5p, mmu-miR-330-5p, mmu-miR-544-5p, mmu-miR-5116, mmu-let-7c-5p, mmu-miR-188-3p, mmu-miR-34b-5p, mmu-miR-148b-3p, mmu-miR-466q, mmu-miR-759, mmu-miR-184-3p, mmu-miR-3088-3p,
mmu-miR-669b-5p, mmu-let-7e-5p, mmu-miR-322-5p, mmu-miR-17-3p, mmu-miR-673-5p, mmu-miR-93-5p, mmu-miR-539-5p, mmu-miR-3097-3p, mmu-miR-362-3p, mmu-miR-129-2-3p, mmu-miR-148a-3p, mmu-miR-694, mmu-miR-615-5p, mmu-miR-692, mmu-miR-376c-3p, mmu-miR-338-5p, mmu-miR-17-5p, mmu-miR-3971, mmu-miR-29c-3p, mmu-miR-3473c, mmu-miR-301b-3p, mmu-miR-34a-5p, mmu-miR-224-5p, mmu-miR-466l-5p, mmu-miR-669a-3p,
mmu-miR-291a-3p, mmu-miR-290a-5p, mmu-miR-302a-3p, mmu-miR-344e-3p, mmu-miR-497a-5p, mmu-miR-324-5p, mmu-miR-669d-5p, mmu-miR-183-5p, mmu-miR-717, mmu-miR-185-5p, mmu-miR-376b-3p, mmu-miR-466l-3p, mmu-miR-5133, mmu-miR-212-3p, mmu-miR-7b-5p, mmu-miR-1896, mmu-miR-690, mmu-miR-1a-3p, mmu-miR-466i-3p, mmu-miR-29b-3p, mmu-miR-5101, mmu-miR-669j, mmu-miR-5114, mmu-miR-151-5p, mmu-miR-203-3p,
mmu-miR-126a-3p, mmu-miR-141-3p, mmu-miR-223-3p, mmu-miR-1897-5p, mmu-miR-3082-5p, mmu-miR-342-3p, mmu-miR-106b-5p, mmu-miR-351-5p, mmu-miR-883b-3p, mmu-miR-669a-3-3p, mmu-miR-217-5p, mmu-miR-669g, mmu-miR-1187, mmu-miR-297b-3p, mmu-miR-136-5p, mmu-miR-2183, mmu-miR-9-5p, mmu-miR-155-5p, mmu-miR-23a-3p, mmu-miR-878-5p, mmu-miR-883a-5p, mmu-miR-210-3p, mmu-miR-449a-5p, mmu-miR-875-3p, mmu-miR-130b-3p,
mmu-miR-381-3p, mmu-miR-511-3p, mmu-miR-125b-1-3p, mmu-miR-144-3p, mmu-miR-669i, mmu-miR-134-5p, mmu-miR-19a-3p, mmu-miR-741-3p, mmu-miR-199a-3p, mmu-miR-320-3p, mmu-miR-466d-5p, mmu-miR-129-5p, mmu-miR-497b, mmu-miR-296-5p, mmu-miR-466j, mmu-miR-876-5p, mmu-miR-5125, mmu-miR-1264-3p, mmu-miR-208a-5p, mmu-miR-221-3p, mmu-miR-7a-5p, mmu-miR-1941-3p, mmu-miR-378a-3p, mmu-let-7b-5p, mmu-miR-101b-3p,
mmu-miR-1906, mmu-miR-1936, mmu-miR-466i-5p, mmu-miR-343, mmu-miR-24-3p, mmu-miR-99b-5p, mmu-miR-149-5p, mmu-miR-1192, mmu-miR-190a-5p, mmu-miR-324-3p, mmu-miR-3059-5p, mmu-miR-27a-3p, mmu-miR-1b-5p, mmu-miR-697, mmu-miR-295-3p, mmu-miR-499-5p, mmu-miR-208b-3p, mmu-miR-675-3p, mmu-miR-214-3p, mmu-miR-199a-5p, mmu-miR-122-5p, mmu-miR-543-3p, mmu-miR-30a-5p, mmu-miR-15a-5p, mmu-miR-1199-5p,
mmu-miR-18b-5p, mmu-miR-133a-3p, mmu-miR-219a-5p, mmu-miR-1960, mmu-miR-126a-5p, mmu-miR-466c-3p, mmu-miR-466h-5p, mmu-miR-143-3p, mmu-miR-200b-3p, mmu-miR-669m-3p, mmu-miR-335-3p, mmu-miR-669f-3p, mmu-miR-20b-5p, mmu-miR-703, mmu-miR-466d-3p, mmu-miR-181a-5p, mmu-miR-758-3p, mmu-miR-200a-3p, mmu-miR-188-5p, mmu-miR-493-3p, mmu-miR-709, mmu-miR-132-3p, mmu-miR-323-3p, mmu-miR-677-5p, mmu-miR-3089-5p,
mmu-miR-466e-3p, mmu-miR-146a-3p, mmu-miR-101a-3p, mmu-miR-21a-5p, mmu-miR-463-3p, mmu-miR-433-3p, mmu-miR-425-5p, mmu-miR-22-5p, mmu-miR-369-3p, mmu-miR-1912-3p, mmu-miR-3097-5p, mmu-miR-106a-5p, mmu-miR-29b-2-5p, mmu-miR-20a-5p, mmu-miR-466a-5p, mmu-miR-669h-3p, mmu-miR-206-3p, mmu-miR-298-5p, mmu-miR-182-5p, mmu-miR-490-3p, mmu-miR-3964, mmu-miR-181b-5p, mmu-miR-362-5p, mmu-miR-195a-5p, mmu-miR-669c-3p,
mmu-miR-31-5p, mmu-miR-546, mmu-miR-1195, mmu-miR-669k-3p, mmu-let-7i-5p, mmu-miR-466m-3p, mmu-miR-434-3p, mmu-miR-503-5p, mmu-miR-125b-5p, mmu-miR-208a-3p, mmu-miR-669m-5p, mmu-miR-1958, mmu-miR-326-3p, mmu-miR-669e-5p, mmu-miR-5110, mmu-miR-582-5p, mmu-miR-340-5p, mmu-miR-3064-5p, mmu-miR-3090-5p, mmu-miR-140-3p, mmu-miR-204-5p, mmu-miR-871-5p, mmu-miR-3473a, mmu-miR-1198-5p, mmu-miR-125a-5p,
mmu-miR-1898, mmu-miR-669o-3p, mmu-miR-1190, mmu-miR-466k, mmu-miR-292a-5p, mmu-miR-1983, mmu-miR-804, mmu-miR-346-3p, mmu-miR-200c-3p, mmu-miR-5100, mmu-miR-345-3p, mmu-miR-466p-3p, mmu-miR-3113-5p, mmu-miR-654-3p, mmu-miR-138-5p, mmu-miR-23b-3p, mmu-miR-574-5p, mmu-miR-107-3p, mmu-miR-541-5p, mmu-miR-470-5p, mmu-miR-412-3p, mmu-miR-302d-3p, mmu-miR-377-3p, mmu-miR-466n-5p, mmu-miR-374b-5p,
mmu-miR-873a-5p, mmu-miR-98-5p, mmu-miR-26a-5p, mmu-miR-203-5p, mmu-miR-3095-5p, mmu-miR-713, mmu-miR-30c-5p, mmu-miR-7a-2-3p, mmu-miR-448-3p, mmu-miR-466b-3p, mmu-miR-216a-5p, mmu-miR-140-5p, mmu-miR-297a-5p, mmu-miR-103-3p, mmu-miR-494-3p, mmu-miR-154-5p, mmu-miR-1907, mmu-miR-344d-3p, mmu-miR-30e-5p, mmu-miR-706, mmu-miR-291b-3p, mmu-miR-15b-5p, mmu-miR-370-3p, mmu-miR-5130, mmu-miR-466a-3p,
mmu-miR-96-5p, mmu-miR-3085-3p, mmu-miR-129-1-3p, mmu-miR-10b-5p, mmu-miR-342-5p, mmu-miR-883a-3p, mmu-miR-18a-5p, mmu-miR-344f-3p, mmu-miR-3074-2-3p, mmu-miR-539-3p, mmu-miR-139-5p, mmu-miR-146b-5p, mmu-miR-3086-3p, mmu-miR-467f, mmu-miR-7a-1-3p, mmu-miR-1894-5p, mmu-miR-882, mmu-miR-680, mmu-miR-466f-3p
